Organism: Homo sapiens
Source: Harmonizome dataset GeneRIF Biological Term Annotations
Set type: biological term
Association: gene-biological term associations from literature-supported statements describing functions of genes
Measurement: association by literature curation

Genes (194):
MIR92A1, TLR9, IL18, BIRC5, SLC16A4, SEPTIN9, PTEN, JUP, MSLN, DDX39A, NF2, BAP1, TLR3, FLT1, NPPB, KDR, KRT19, MMP10, NLRP3, IGF1, ENTPD1, IL10, MAPK1, CEACAM5, TGFB1,
AVEN, MIR21, IL6, HSPA1A, S100A4, ACE, ITGA3, CA9, SLC16A1, NEWENTRY, LGALS3, THY1, SLC7A5, MIR16-2, AXL, CADM1, SERPINE1, CCL22, SRC, TACSTD2, MGMT, F3, ICAM1, BRAF, DPP4,
FASLG, MIR126, ERBB2, TRIP6, PKM, LDHA, COBLL1, MKI67, ALK, TWIST1, GAS5, PAX8, TIMP2, PPARA, CD3E, CXCL5, UPK3A, SP1, WIF1, CASP3, CXCL11, CUL1, TLR2, HIF1A, BMP6,
FAS, CCL17, EFEMP2, ACTR1A, YAP1, PLXNA1, FHIT, PDPN, MCAM, MIR23A, HGF, ACVR1, TP63, EGFR, CXCL8, TLR7, CLDN1, CXCR4, TP53, CCL2, CACNA1H, IFNG, SERPINA1, MIR625, PVT1,
TUBB3, TNF, VEGFA, NCAM1, ADA, PTGDS, PDGFRB, CLDN4, MIR16-1, MIR198, GDF10, POSTN, MIR145, ZEB1, COL18A1, DVL3, MMP7, PDZK1IP1, CDKN1A, WT1, NKX2-1, IL9, ANGPT1, SOD2, BPIFA1,
AKT1, GSTT1, TXNDC2, GSTM1, MUC1, SHOX2, MAPK8, IGFBP2, IL1B, RELA, PLAUR, SCGB2A2, TLR1, MMP8, CDKN2B, TM4SF1, APOE, MYO18B, LTB4R2, TIMP3, FN1, IL16, AQP1, EBAG9, TLR4,
PIK3CA, CTSH, MAPK3, RASSF1, XRCC6, MMP9, XIAP, STAT1, IL17A, CHRFAM7A, KPNA2, TERT, PEPD, PARP1, PEA15, SSTR4, CD247, NTS, CALCA, PLG, FGFR1, SPP1, TUSC2, MUC16, CDKN2A,
MMP14, CTSS, MDK, MCL1, WFDC2, ARHGDIA, ERCC1, SLC1A3, MYC, ITLN1, ACE2, SLC2A1, CRP, ZIC1, CXCL12, NTRK1, MMP2, CCL11, MET

Set: pleural
